# Narcolepsy-Cataplexy Syndrome

Organism: Homo sapiens
Source: DisGeNET, curated associations
Class: Disease or Syndrome

Associated genes (16):
- HLA-DQB1 (major histocompatibility complex, class II, DQ beta 1): score 0.70; CTD, ORPHANET; 2 papers
- HLA-DRB1 (major histocompatibility complex, class II, DR beta 1): score 0.53; CTD, ORPHANET; 3 papers
- MOG (myelin oligodendrocyte glycoprotein): score 0.51; CTD, ORPHANET; 1 papers
- P2RY11 (purinergic receptor P2Y11): score 0.51; CTD, ORPHANET; 2 papers
- HCRT (hypocretin neuropeptide precursor): score 0.40; ORPHANET; 2 papers
- CHKB (choline kinase beta): score 0.31; CTD; 1 papers
- CPT1B (carnitine palmitoyltransferase 1B): score 0.31; CTD; 1 papers
- CTSH (cathepsin H): score 0.30; ORPHANET; 1 papers
- HCRTR2 (hypocretin receptor 2): score 0.30; CTD; 1 papers
- PENK (proenkephalin): score 0.30; CTD; 1 papers
- TAC1 (tachykinin precursor 1): score 0.30; CTD; 1 papers
- TRA (T cell receptor alpha locus): score 0.30; CTD; 1 papers
- TRH (thyrotropin releasing hormone): score 0.30; CTD; 1 papers
- TNFSF4 (TNF superfamily member 4): score 0.30; ORPHANET; 1 papers
- SOCS2 (suppressor of cytokine signaling 2): score 0.30; CTD; 1 papers
- ZNF365 (zinc finger protein 365): score 0.30; ORPHANET; 1 papers

UMLS: C0751362
